Gene list: negative regulation of phagocytosis
Species: Homo sapiens
Database: Harmonizome dataset GO Biological Process Annotations 2023
Description: Any process that stops, prevents, or reduces the frequency, rate or extent of phagocytosis. (Gene Ontology, GO_0050765)
Link: http://amigo.geneontology.org/amigo/term/GO_0050765
Set type: biological process
Association: gene-biological process associations from curated gene annotations
Measurement: association by literature curation

Genes (16):
ADIPOQ, APPL1, CD300A, CD300LF, CD47, DYSF, FCGR2B, HMGB1, PIP4P2, PLSCR1, PRTN3, RACK1, SIRPA, SNX3, SYT11, TLR2
